Organism: Rattus norvegicus
Source: miEAA, GO Annotations indirect mature

microRNAs (1):
- rno-miR-1-3p

microRNA set: P-type calcium transporter activity (GO:0005388)
